Organism: Homo sapiens
Source: miEAA, GO Annotations indirect mature

microRNAs (20):
hsa-miR-3689d, hsa-miR-874-5p, hsa-miR-16-5p, hsa-miR-6730-5p, hsa-miR-19b-3p, hsa-miR-5008-5p, hsa-miR-19a-3p, hsa-miR-1972, hsa-miR-103a-3p, hsa-miR-3180-5p, hsa-miR-5681a, hsa-miR-525-5p, hsa-miR-1-3p, hsa-miR-7854-3p, hsa-miR-6851-5p, hsa-miR-124-3p, hsa-miR-520a-5p, hsa-miR-665, hsa-miR-488-3p, hsa-miR-98-5p

microRNA set: oligosaccharide-lipid intermediate biosynthetic process (GO:0006490)
